Gene list: Human Inh L3-5 VIP HS3ST3A1
Species: Homo sapiens
Database: Enrichr library Allen Brain Atlas 10x scRNA 2021
Set type: marker genes of a cell type
Resource: https://portal.brain-map.org/

Up-regulated or higher (25):
ALDH7A1, ARMH4, BTBD3, CCNG2, CHST15, CPLX2, CPNE2, DHX40, EPHB1, FABP5, GK5, HIPK2, HTRA1, IRS1, LOC105375473, LOC105379067, N4BP2, NPY1R, PCDH19, POLB, PROS1, PTHLH, SVEP1, YJEFN3, ZBTB18

Down-regulated or lower (53):
- AMPH (amphiphysin)
- NETO1 (neuropilin and tolloid like 1)
- PRKCA (protein kinase C alpha)
- GRIN2A (glutamate ionotropic receptor NMDA type subunit 2A)
- KCNH1 (potassium voltage-gated channel subfamily H member 1)
- GABRA4 (gamma-aminobutyric acid type A receptor subunit alpha4)
- SATB1 (SATB homeobox 1)
- PRICKLE2 (prickle planar cell polarity protein 2)
- SHISA9 (shisa family member 9)
- NRSN1 (neurensin 1)
- PAK5 (p21 (RAC1) activated kinase 5)
- ZSWIM6 (zinc finger SWIM-type containing 6)
- EPB41L3 (erythrocyte membrane protein band 4.1 like 3)
- ZNF704 (zinc finger protein 704)
- SHC3 (SHC adaptor protein 3)
- FHIT (fragile histidine triad diadenosine triphosphatase)
- NKAIN2 (sodium/potassium transporting ATPase interacting 2)
- DPP6 (dipeptidyl peptidase like 6)
- RGS7BP (regulator of G protein signaling 7 binding protein)
- MGAT4C (MGAT4 family member C)
- CHL1 (cell adhesion molecule L1 like)
- ARGLU1 (arginine and glutamate rich 1)
- CNNM1 (cyclin and CBS domain divalent metal cation transport mediator 1)
- PRICKLE1 (prickle planar cell polarity protein 1)
- SND1 (staphylococcal nuclease and tudor domain containing 1)
- ENTREP2 (endosomal transmembrane epsin interactor 2)
- MYH10 (myosin heavy chain 10)
- SOX5 (SRY-box transcription factor 5)
- ARAP2 (ArfGAP with RhoGAP domain, ankyrin repeat and PH domain 2)
- KCTD16 (potassium channel tetramerization domain containing 16)
- ZNF385B (zinc finger protein 385B)
- PSD3 (pleckstrin and Sec7 domain containing 3)
- SERPINI1 (serpin family I member 1)
- PATJ (PATJ crumbs cell polarity complex component)
- FMN1 (formin 1)
- MAP4K4 (mitogen-activated protein kinase kinase kinase kinase 4)
- PCDH7 (protocadherin 7)
- PKNOX2 (PBX/knotted 1 homeobox 2)
- ICA1 (islet cell autoantigen 1)
- RAPGEF6 (Rap guanine nucleotide exchange factor 6)
- STMN1 (stathmin 1)
- B3GALT1 (beta-1,3-galactosyltransferase 1)
- RBFOX3 (RNA binding fox-1 homolog 3)
- PPM1L (protein phosphatase, Mg2+/Mn2+ dependent 1L)
- DLGAP2 (DLG associated protein 2)
- MMP16 (matrix metallopeptidase 16)
- CDKL5 (cyclin dependent kinase like 5)
- MTX2 (metaxin 2)
- GIT2 (GIT ArfGAP 2)
- APBB2 (amyloid beta precursor protein binding family B member 2)
- GALNT11 (polypeptide N-acetylgalactosaminyltransferase 11)
- NFASC (neurofascin)
- CACNB4 (calcium voltage-gated channel auxiliary subunit beta 4)
